Disease: cardia cancer
Species: Xenopus tropicalis
Database: Alliance of Genome Resources disease annotations
Description: A cancer located in the gastric cardia.
Identifier: DOID:10548
Synonyms: Ca cardia - stomach; malignant neoplasm of cardia of stomach
Parent terms: is a stomach cancer
Child terms with annotated genes: gastric cardia carcinoma (2)
Evidence codes: IEA electronic annotation

Associated genes (1):
- mthfr (methylenetetrahydrofolate reductase (NAD(P)H)): implicated via orthology, IEA based on MTHFR (Hsa)

Further genes annotated to more specific terms (2):
alb, xrcc1
